Organism: Homo sapiens
Source: Harmonizome dataset GO Biological Process Annotations 2015
Set type: biological process

Genes (22):
BPIFA1, CAMP, DEFA3, DEFA4, DEFA5, DEFA6, DEFB1, DMBT1, FGA, FGB, H2BC11, H2BC12, H2BC21, HLA-E, JCHAIN, LOC102724334, LTF, PLA2G1B, RNASE3, RNASE7, RPL39, SPON2

Set: antibacterial humoral response
An immune response against bacteria mediated through a body fluid. Examples of this process are the antibacterial humoral responses in Mus musculus and Drosophila melanogaster. (Gene Ontology, GO_0019731)
Link: http://amigo.geneontology.org/amigo/term/GO:0019731
